alpha-amino acid metabolic process (GO:1901605)
Caenorhabditis elegans, WormEnrichr library GO Biological Process AutoRIF Predicted zscore

Set type: genes predicted for the term from their co-expression with genes already linked to it

Genes (200):
abts-3, acr-12, acr-2, acy-2, aex-3, amt-3, apt-9, arcp-1, C03H5.6, C26D10.6, cab-1, cah-6, ccb-1, cdka-1, ceh-24, cest-19, cha-1, cho-1, ckr-1, ckr-2, clh-2, clip-1, cpna-5, crf-1, cwp-5,
daf-37, daf-5, dgk-1, dgk-3, dgk-5, DH11.5, dmsr-8, dop-2, dop-3, dop-5, drn-1, dyn-1, eat-4, egl-2, egl-21, egl-36, egl-8, exp-2, F10E7.9, F19C6.3, F20A1.4, F21D12.3, F25E5.16, F28E10.1, F32B5.7,
F54C9.7, F54G2.1, F57C7.4, flp-1, flp-9, fmil-1, frm-8, frpr-9, gar-1, gar-2, gbb-1, gbb-2, glc-3, glr-3, gpcp-1, gpr-158, H10E21.5, H11E01.3, ida-1, ilcr-1, jip-1, jnk-1, K02F2.5, K09E4.4, kcc-2,
kcnl-1, kcnl-3, kin-1, klp-4, kvs-2, kvs-3, lev-10, lgc-38, lgc-39, lgc-46, lgc-56, lgc-58, lge-1, lim-4, lim-9, lron-14, lron-5, lron-6, madd-4, marc-5, mec-1, mec-18, mec-4, mec-7, mec-9,
mfsd-6, mgl-3, mpz-1, nanp-1, nca-2, ncx-4, nep-11, nlp-14, nlp-99, npr-10, npr-16, npr-18, npr-2, npr-29, npr-7, nrsn-1, nrx-1, nssp-70, pde-1, pde-4, pdf-1, pdfr-1, pgal-1, pghm-1, pitp-1,
plc-1, pll-1, prhg-1, ptl-1, ptp-3, qui-1, R02D5.6, rab-3, rbf-1, rga-6, rgs-6, rhgf-1, rimb-1, rpy-1, sbt-1, scd-2, seb-3, shl-1, sipa-1, slo-1, slo-2, snet-1, snt-4, snt-7, sol-1,
srsy-2, sul-2, syd-1, T06G6.3, T12A7.2, T13A10.2, T27A10.2, T28D6.5, tag-180, tax-6, tbc-8, tmem-132, tom-1, tpa-1, trk-1, trp-2, twk-17, twk-2, twk-43, tyra-3, ubc-17, unc-1, unc-10, unc-103, unc-104,
unc-13, unc-14, unc-16, unc-17, unc-18, unc-2, unc-25, unc-41, unc-46, unc-58, unc-7, unc-79, unc-80, unc-9, VM106R.1, W05F2.7, W05H12.1, Y106G6G.2, Y119C1B.3, Y54G2A.26, Y73F8A.5, ZC443.4, ZC581.9, ZK265.7, ZK721.3
